# ZNF853 (zinc finger protein 853)

Organism: Homo sapiens
Source: ChEA3 tissue library, pancreas
Content: genes co-expressed with the factor in samples of this tissue

Co-expressed genes (300):
MAPKAPK2 PHC2 SCAMP5 ZNF664 ZFAND3 WASL MAGEL2 ATXN1L GPRIN1 TEF KCNH2 PHF2 PRR18 ALPK3 UNC119B ZMIZ1 FOXJ3 FAM168B SLC6A6 RAB11FIP5 GABARAPL1 JUND SAP30L RTL6 LRRC3C
SOWAHA TSHZ1 CRMP1 WDR45B SMPD1 NKX6-1 CCNY PDZRN3 WDR37 ZFAND5 PDIA3 MAGEE1 WASF3 UBL3 ZFTA H1-10 FUT5 PEX5 ZBTB4 KLF11 SNX9 NYAP1 FUBP3 SPIN1 BPNT2
LMO2 CAND2 NR1D2 ACVR1B PRSS44P BCL9 PDXP CTDSP2 HABP4 ARHGAP44 TADA2B STX3 SALL2 PGRMC2 MRGPRE UBE2J1 CTC-559E9.9 RBM15B CD93 PPP1R3F RAB39B DYNLL2 PRDM4 PPP2CB CMTM4
BCL2L11 MAPK8IP1 SLC23A2 FURIN TPRG1L XKR7 ARPP19 IP6K1 WBP11 LRIG1 EFCC1 RAB5A RP11-382A20.3 RUNDC3A SCARB2 IDS VGF GNB1 ATF4 PTPRN RYBP EPAS1 SMAD7 SYT11 KIAA0408
GOLGA5 CAMK2N2 CSDE1 RNF19B PNMA1 DUSP8 RP11-40A7.2 CERK GAB2 UBXN6 ANKRD6 CRY2 BAHD1 COBL KIF1A TBC1D9 DIP2C ZER1 ATXN7L3B GPAT4 PRKACA HSP90B1 PSD ALKBH5 RP3-403A15.5
MYO1D ATP6V0A1 MAP6 CHMP4B KDR INSM1 GRIK5 MRFAP1 INS LHFPL4 ACSL1 CACNG5 CD81 CLGN CDK5R2 CNIH2 OLFM1 NCKAP1 MPP2 RPS28P7 SYT7 CRTC3 SNX18 FGFR1 CDC50B
VPS26B SRXN1 MACO1 FOXP4 SZRD1 RAI2 SMARCE1 HIPK1 SH3GLB1 LSM14A TMEM167B MTMR3 MARCHF8 CPLX2 CCDC47 TATDN2 PLPPR2 TUNAR PCDHB12 LONRF1 FOXA2 BRPF3 RETREG2 CIRBP ARL8A
MFHAS1 TMOD1 TFPI2 SUSD6 GNAS RNF145 FHIP2A ID4 FEM1B CSRNP2 TCAF2P1 LINGO4 MORF4L1 RAD23B SF3B2 SHISAL1 C2orf69 RRAGC JAZF1 IRF2BP2 MEF2D ITM2B EGLN1 MFSD6 RP11-872D17.8
CDC50A RHOQ BACE1 YPEL2 C20orf202 IRF2BP1 FAM222A HLF SAFB BEND7 GGA2 EEIG1 NAT16 ABHD2 BX842568.4 GPR27 TOMM20 EDNRB SEZ6L2 CAPN7 SARAF ATP6V1B2 BMF TGFBRAP1 PRRX1
MAPRE3 RAB14 PPM1B LAMP2 ARL8B RGL1 SNX30 ADD1 USP2 FAM219A MAPK8IP2 ZCCHC3 PCDHB4 RAPH1 USP30 FBXO21 MEIS3P1 UBE2K NACAD TMEM179 TOX GSK3B RPS6KA3 UBE2QL1 TMED7
DYRK2 RP11-478C6.6 NUS1 MTCL3 HCN4 SHROOM2 RNF6 TMEM150C TERF2IP HNRNPDL KCMF1 KIAA0232 EPC2 TGOLN2 ERP44 MEF2A FOXO1 FBXO25 VPS37C CLU ZNF697 AVPR1B CYB561D1 RP11-359E7.3 JPH3
GLIS3 DCLK2 ABHD13 DUSP3 DAP LIMS4 VAMP3 KLF13 GNAO1 ZNF317 CTNND2 PCDHB10 TNKS2 JAK1 YTHDF1 ZMYND11 USP7 SAMTOR ZRANB1 FYCO1 ATMIN CAMSAP1 SLC8A2 TP53INP2 RP1-172N19.1
